amyloid-beta clearance by transcytosis
Rattus norvegicus, Gene Ontology annotations

The process in which amyloid-beta is removed from extracellular brain regions by cell surface receptor-mediated endocytosis, followed by transcytosis across the blood-brain barrier.

Identifier: GO:0150093
Parent terms: is a transcytosis; is a amyloid-beta clearance
Aspect: biological process
Evidence codes: IBA biological aspect of ancestor; IEA electronic annotation; ISO sequence orthology

Genes annotated directly (3):
- Lrp1 (LDL receptor related protein 1): involved in, IBA; ISO
- Lrpap1 (LDL receptor related protein associated protein 1): involved in, IEA; ISO
- Rab11a (RAB11a, member RAS oncogene family): involved in, IEA; ISO

Genes annotated directly: involved in, ISO (5):
Rab5a, Picalm, Rab5al1, Rab11b, Cltc
